Ephrin type-A receptor 5 (EPHA5)
Therapeutic Target Database, literature-reported target

Gene: EPHA5
Synonyms: hEK7; EPH-like kinase 7; EPH homology kinase 1; EK7; EHK1; EHK-1; Brain-specific kinase; BSK
Class: Kinase
EC number: EC 2.7.10.1
Function: The signaling pathway downstream of the receptor is referred to as forward signaling while the signaling pathway downstream of the ephrin ligand is referred to as reverse signaling. Among GPI-anchored ephrin-A ligands, EFNA5 most probably constitutes the cognate/functional ligand for EPHA5. Functions as an axon guidance molecule during development and may be involved in the development of the retinotectal, entorhino-hippocampal and hippocamposeptal pathways. Together with EFNA5 plays also a role in synaptic plasticity in adult brain through regulation of synaptogenesis. In addition to its function in the nervous system, the interaction of EPHA5 with EFNA5 mediates communication between pancreatic islet cells to regulate glucose-stimulated insulin secretion. Receptor tyrosine kinase which binds promiscuously GPI-anchored ephrin-A family ligands residing on adjacent cells, leading to contact-dependent bidirectional signaling into neighboring cells.

Drugs by highest clinical status
Investigative: PMID19788238C66 (inhibitor); PMID23489211C20 (inhibitor)
